lipid kinase activity
Homo sapiens, Harmonizome dataset GO Molecular Function Annotations 2025

Catalysis of the phosphorylation of a simple or complex lipid. (Gene Ontology, GO_0001727)

Link: http://amigo.geneontology.org/amigo/term/GO:0001727
Set type: molecular function
Association: gene-molecular function associations from curated gene annotations
Measurement: association by literature curation

Genes (21):
AGK, CERK, CERKL, DGKA, DGKB, DGKD, DGKE, DGKG, DGKH, DGKI, DGKK, DGKQ, DGKZ, PIK3C2G, PIK3C3, PIK3R1, PIP5K1A, PIP5K1B, PIP5K1C, SPHK1, SPHK2
